Organism: Homo sapiens
Source: Harmonizome dataset GO Biological Process Annotations 2015
Set type: biological process

Genes (7):
- HDAC4 (histone deacetylase 4)
- PPARGC1A (PPARG coactivator 1 alpha)
- DDIT4 (DNA damage inducible transcript 4)
- IER3 (immediate early response 3)
- STAT3 (signal transducer and activator of transcription 3)
- PPARA (peroxisome proliferator activated receptor alpha)
- FBP1 (fructose-bisphosphatase 1)

Gene set: negative regulation of glycolytic process
Any process that stops, prevents, or reduces the frequency, rate or extent of glycolysis. (Gene Ontology, GO_0045820)
Link: http://amigo.geneontology.org/amigo/term/GO:0045820
